GO term: CD27 signaling pathway
Species: Canis lupus familiaris
Database: Gene Ontology annotations
Description: The series of molecular signals initiated by the binding of the cell surface receptor CD27 to its physiological ligand CD70, and ending with the regulation of a downstream cellular process, e.g. transcription.
Identifier: GO:0160162
Parent terms: is a cell surface receptor signaling pathway
Aspect: biological process
Evidence codes: IBA biological aspect of ancestor; IEA electronic annotation

Genes annotated directly (4):
- CD27 (CD27 molecule): involved in, IEA
- CD70 (CD70 molecule): involved in, IBA; IEA
- LCK (LCK proto-oncogene, Src family tyrosine kinase): involved in, IEA
- TRAF2 (TNF receptor associated factor 2): involved in, IEA
